Organism: Rattus norvegicus
Source: Gene Ontology annotations
Aspect: biological process
Evidence codes: IEA electronic annotation; ISO sequence orthology

Genes annotated directly (2):
- LOC134486345 (serine/threonine-protein kinase 24-like): involved in, IEA
- Stk24 (serine/threonine kinase 24): involved in, IEA; ISO

Genes annotated directly: acts upstream of or within, ISO (9):
- Neo1 (neogenin 1)
- Map2k1 (mitogen activated protein kinase kinase 1)
- Pten (phosphatase and tensin homolog)
- Ptprf (protein tyrosine phosphatase, receptor type, F)
- Braf (B-Raf proto-oncogene, serine/threonine kinase)
- Adam17 (ADAM metallopeptidase domain 17)
- Klf4 (KLF transcription factor 4)
- Lrig2 (leucine-rich repeats and immunoglobulin-like domains 2)
- Map2k2 (mitogen activated protein kinase kinase 2)

Further genes annotated to more specific terms (32):
Bdnf, Cntf, Epha4, Fignl2, Fkbp1b, Flna, Grn, Igf1r, Inpp5f, Kiaa0319, Kremen1, Lrp1, Mif, Mir221, Mir222, Ndel1, Nrg1, Ntrk3, Omg, Ptn, Ptprs, Pum2, Rgma, Rtca, Rtn4,
Rtn4r, Rtn4rl1, Scarf1, Spp1, Tnr, Trpv1, Xylt1

GO term: regulation of axon regeneration
Any process that modulates the frequency, rate or extent of axon regeneration.
Identifier: GO:0048679
Parent terms: is a regulation of response to external stimulus; is a regulation of neuron projection regeneration; is a regulation of response to wounding
Regulates: regulates axon regeneration
Child terms with annotated genes: positive regulation of axon regeneration (19); negative regulation of axon regeneration (18); regulation of collateral sprouting of intact axon in response to injury (2); regulation of optical nerve axon regeneration (1)
